Organism: Homo sapiens
Source: Harmonizome dataset CCLE Cell Line Gene CNV Profiles
Set type: cell line
Association: gene-cell line associations by copy number variation of gene across cell lines
Measurement: copy number variation by microarray

High copy number (554):
SGK1, TBPL1, OR52N5, SMIM3, TAS2R39, OR51A2, EYS, OR51A4, LOC439994, PCDH17, PCDH9, EYA4, LINC01312, TCF21, SLC2A12, LINC00326, HMGA1P7, MYB, PRR20E, PRR20B, PRR20C, PRR20A, PRR20D, MAP7, SLC35D3,
NHEG1, IL20RA, MTFR2, BCLAF1, OR13C5, ZFAND3, LINC01010, MIR3662, ALDH8A1, GARIN6, ATP13A4, LOC440040, PDE7B, OR7E156P, IL22RA2, OLIG3, IFNGR1, CTAGE15, OR13C2, MAP3K5, PERP, PIK3CA, ATP6V0CP3, PRPH2, TBCC,
BICRAL, RPL7L1, PEX39, BTBD9, TNFAIP3, LOC100130476, MDFI, LINC01098, SAYSD1, KCNK5, GLO1, LOC100131047, GLP1R, DNAH8, AHI1-DT, AHI1, OR5T1, OR8H1, IMMP2L, DAAM2, MOCS1, LRFN2, ADCY10P1, LINC00951, NFYA,
UNC5CL, TREML1, OARD1, TSPO2, APOBEC2, TDRG1, OR4C11, OR4C6, KCNK17, KCNK16, KIF6, SLC25A51P1, UBR2, GABRA1, OR4S2, LCE1E, FOXP4, TREML2, MIR4641, NCR2, TREM1, TREML3P, TREML4, TREML5P, TREM2,
TFEB, PGC, PEX7, OR5T3, TRERF1, OR4P4, PXDNL, FRS3, PRICKLE4, TOMM6, CSMD3, OR4C46, LOC646813, OR4A5, MRPS10, C6orf132, GUCA1A, GUCA1B, MIR548A2, USP49, OR4A15, MED20, BYSL, CCND3, OR51I2,
OR5L2, OR5D18, OR5D13, OR5L1, OR5D14, GRM8, TAF8, MTERF3, OR4C16, OR4C15, JADE1, PTDSS1, OR4A16, TRIM51HP, TRIM48, OR2T10, OR5T2, OR5J2, PTP4A1, PHF3, UGT2A3, TEC, OR5D16, SYT14P1, LOC550113,
USH2A, OR4C3, LRBA, OR5AS1, OR8H3, OR8J3, OR8K5, HMGCLL1, UGT2B7, RPS16P5, OR5F1, OR7E5P, BMP5, TRIM51, TSSC4, CD81, TRPM5, LRRTM4, LINC00290, KIF2B, OR4C45, OR5I1, OR10AG1, OR5W2, OR8H2,
OR8I2, MLIP-IT1, SCLT1, UGT2B11, LOC643542, OR56B1, OR52N4, TRIM34, HCRTR2, MIR5685, ELOVL5, TRIM5, KLHL31, TRIM22, UBQLN3, UBQLNL, OR52H1, OR52B6, GFRAL, LRRC1, OR52E2, OR52A1, OR52A5, LOC441666, TSPAN32,
C11orf21, ASCL2, OR4A47, OR51B6, OR51B2, OR51M1, OR51B4, OR51Q1, LOC401134, HBE1, HBD, HBBP1, OR51V1, HBB, CYLC2, OR51I1, GSTA3, GSTA4, CILK1, FBXO9, MMP26, OR51L1, OR52J3, TPTE2P1, GCLC,
GSTA7P, SACK1B, GSTA1, GSTA5, HBG2, GCM1, TMPRSS11F, CPAP, MIR650, TMEM14A, TRAM2, LOC730101, PAQR8, EFHC1, HBG1, ZDHHC20, MICU2, SAP18, SKA3, MRPL57, MIPEPP3, GJB6, TINAG, RNF17, GYPE,
LINC00424, RNU6-67P, CCDC7, MCM3, MIR206, IL17F, MIR133B, IL17A, FGF9, GYPB, WBP4, SUGT1P3, GJA3, GJB2, LATS2, UQCRB, MIR4686, NUDT15, MTRF1, MIR5006, NAA16, OR7E37P, RGCC, VWA8-AS1, KBTBD7,
VWA8, SUCLA2, AKAP11, TNFSF11, LINC00645, CSNK2A3, ITM2B, TH, IGF2, IGF2-AS, INS, MIR483, INS-IGF2, RB1-DT, XPO4, KBTBD6, TUBA3C, RNU6-52P, OR52D1, LINC00442, ERICH6B, SIAH3, CBY2, LINC00563, TP63,
ELF1, LCP1, RUBCNL, RNU6-66P, MIR320D1, CPB2-AS1, CPB2, LINC00421, ANKRD26P3, FAM216B, SNORA31, TPT1, KCTD4, SLC25A30, LINC00330, LACC1, MED4, MED4-AS1, CCDC122, TPT1-AS1, MIR621, EEF1AKMT1, PSPC1, MRPS31, SLC25A15,
HTR2A, COG3, RNU6-64P, C1QTNF9, SACS, SGCG, SPATA13-AS1, MIR2276, SPATA13, ZC3H13, DGKH, LINC00366, POSTN, TRPC4, LINC00462, MPHOSPH8, RCBTB2, GTF2F2, PKHD1, APOD, NRAD1, MIR5007, SMIM2-IT1, GPALPP1, ANKRD20A9P,
NUFIP1, NHLRC3, TPTE2P5, TSC22D1-AS1, ESD, ZMYM2, LINC00571, UFM1, TPTE2P3, LINC00327, TNFRSF19, LINC00547, ENOX1, MIR4299, PARP4, C1QTNF9B, PCOTH, BASP1P1, MIPEP, LHFPL6, IL17D, IFT88, CYSLTR2, FOXO1, LPAR6,
GYPA, SERP2, PROSER1, TSC22D1, CCDC70, MIR4703, TMEM272, DHRS12, LINC00548, MIR4305, WDFY2, STOML3, LINC00332, COG6, LINC00558, CNMD, SUGT1, OLFM4, LINC00598, MIR1297, KCNQ1DN, KCNQ1OT1, ANKS1B, FREM2, AMER2,
TPTE2P6, EPSTI1, TPTE2, CAB39L, ANKRD18DP, DLEU7, MLNR, DLEU7-AS1, SETDB2, CDADC1, RNASEH2B-AS1, FNDC3A, ST13P4, MIR759, PCDH8, SPRYD7, SHISA2, CDKN1C, HNRNPA1L2, EBPL, RNF6, KPNA3, RCBTB1, PHF11, RNU6-71P,
PABPC3, CDK8, VPS36, CKAP2, FAM124A, SERPINE3, MIR5693, THSD1, CTAGE10P, ARL11, OCIAD1, MIR3613, EXOSC8, ALG5, DLEU1, PHLDA2, NAP1L4, SNORA54, CARS1, MRGPRE, MRGPRG-AS1, MRGPRG, KCNRG, TRIM13, OSBPL5,
SLC67A1-AS, SLC67A1, UTP14C, ALG11, ZMYM5, OR52I2, OR52I1, TRIM68, MIR16-1, MIR15A, MTMR6, CSNK1A1L, SLC46A3, SUPT20H, OCIAD2, RNASEH2B, INTS6, ATP7B, YTHDC1, OR51G2, OR51G1, OR52R1, OR51F2, OR51F1, OR51T1,
RFXAP, OR7E12P, ZNF195, OR51S1, OR51A7, OR52K1, OR52K2, ART5, MAB21L1, MTIF3, GTF3A, LNX2, DKK3, WASF3, GSX1, POLR1D, MRPS31P5, RB1, GPR12, TRIM21, NUP58, POMP, GUCY1B2, CCNA1, CDX2,
CHRNA10, NBEA, SERTM1, ANAPC1P1, OR51E2, SMAD9, ART1, DLEU2, RASL11A, SNORD102, RPL21, SNORA27, CWH43, USP47, NUTM2A-AS1, NEK3, NEK5, OR51D1, C11orf40, OR51E1, LINC00550, PDX1, MTUS2-AS1, PAN3-AS1, URAD,
SOHLH2, SPART-AS1, PAN3, SPART, FLT1, DCLK1, OR52M1, NUP98, ATXN8OS, FRYL, LINC00457, TRPC2, USP12, UBL3, RNU6-78P, RXFP2, OR52B4, HSPH1, RHOG, PGAP2, RFC3, LINC00348, PCDH9-AS3, NCAM2, ATP5F1EP2,
ZAR1L, TSSC2, LINC00544, LINC00297

Low copy number (869):
COPS7A, LHFPL1, ARHGAP31, DSG2, REPS2, ADTRP, LAMC3, RWDD3, ERN1, SERINC5, CTBP1, PKD1L2, MACF1, GUCY2GP, MIR548AJ2, EFL1, KCNMA1, LHFPL3, ZFAT, CACNB4, SLC2A14, RFTN1, SLC39A8, CCDC85A, KCNMB1,
LINC00294, ADORA3, PRTFDC1, TIMM22, MIR5681B, MIR5681A, KLHL32, KIF16B, FRMD6, GRXCR1, DNMT3B, CDCA3, OSBPL10-AS1, TGFBR3, HLA-F-AS1, DYNC2I1, KHNYN, LRRC8D, SQOR, GPR162, HCG9, DAB1, SLC6A1, SLC6A7, TXLNB,
P3H3, MTNR1B, PHYKPL, RAET1E-AS1, CEACAM20, LANCL2, MCTP2, COL18A1-AS1, SILC1, CES5AP1, KAT2B, ADAMTS14, CFAP418-AS1, EYA2, MIR4472-1, GNB3, NTNG2, DHODH, NPAS2, CACNA2D4, PUS1, DLG5, TLCD4-RWDD3, PSORS1C3, TBXAS1,
INPP5A, BCYRN1, PAOX, PIEZO2, RASGRF2, CAND2, ATP1A4, EFHC2, FGF13, MR1, KRT75, MSI2, WWC3, WWC1, RBFOX3, ATP2C2, KCNK9, MFGE8, SMYD2, RNASE9, CAMK1G, SAP30L-AS1, MYO9B, EPHB2, KPLCE,
KIAA0087, TMCC3, KRT4, CCDC158, ITGB2-AS1, MAPT, LINC00574, CSF1R, HAPLN3, MUCL3, MYO15B, MTCH1, DENND2D, KLHDC8A, CEACAM22P, IL1RN, KIAA1614, DEFA6, ANXA13, FRMD6-AS2, BOC, CPXM2, GATA3-AS1, ADD2, ADGRG3,
AKR1C6P, TMEM38A, GSG1L, CEACAM6, HNRNPAB, CNTFR, TRABD2B, PTCHD1-AS, TPI1, LOC729970, ACSL6, VDAC1, KCNAB2, MIR4311, TXNRD2, USP5, IQGAP2, C1QC, MLPH, ARHGEF37, SLC35F1, C19orf18, MEGF11, ITGA1, SDR39U1,
FTCDNL1, ITGB2, MYEOV, ESPNP, AP2M1, EDAR, ZDHHC8BP, PTPRG, SLC25A37, ARMC3, IL16, GOLM1, PARP1, CNTN3, SS18L1, TMEM163, SBSPON, ERI3, TMC2, CYRIB, LASP1, CD300E, SCTR, NPHP4, PRSS56,
DSCAML1, ZDHHC14, EGR3, TSPEAR, DICER1-AS1, CLMN, PAG1, TRAK1, KCNQ1, SMOC1, PXDC1, PPP1R26-AS1, ST3GAL1, DAPK1, LOXL2, AGO2, PKD1L1, ETV6, ANKRD6, OR51B5, DIP2A, IGSF9B, NDE1, MYH11, CARMIL1,
NTF3, ST8SIA2, LTBP2, CFAP44, COL24A1, CD300C, LINC00700, LINC02907, VIPR2, IRAK2, SHC4, GRAMD1B, FBLN2, RAPGEF1, SMAD7, SMOC2, NAV2-AS4, KATNIP, LOC574538, KCNAB1, NUGGC, IL4R, XKR5, AGRN, C1orf159,
RNF223, MBOAT1, UBE2L3, KLF16, LYPD6B, PSAPL1, STXBP5-AS1, MED24, MTMR7, PEMT, COBL, SNORD52, ABHD16A, PRKCH, DDAH2, LMCD1, ZBTB12, BEND5, SNHG32, SNAI1, PTER, GALNT10, PGCKA1, SPACA3, PRIMA1,
CPPED1, LY6G5C, SAPCD1, LY6G5B, SVIL, LRIG1, SNX29, C6orf47, PLPP4, CHKB-CPT1B, CPT1B, RSPH14, KCNIP1, CORO2A, CPB1, F9, MSH5, MCOLN2, GPANK1, MSH5-SAPCD1, GATA5, GPSM1, ATG4A, XXYLT1, TSHZ2,
CHD7, SLC44A4, TPCN2, ZFYVE28, MIR4420, EMILIN2, SLC9A9, CSNK2B, ZNF718, NEU1, NOS1AP, C2, LY6G6F, IPCEF1, FAM131C, VARS1, SLC25A1, EXOC2, TDRKH, RAMP1, NOSTRIN, UMAD1, RNF144A, GNAZ, DNLZ,
MYO19, LY6G6D, EHMT2, MIR4646, NOTCH1, CCDC57, APOM, ACTN1, SDF2L1, SCRN1, CLIC1, KRT8, GABRE, ABHD17A, RUSC2, NTN4, PDGFRB, DKFZP434A062, SLC38A8, LHX3, BCL2L14, VWA7, FAT3, PLA2G4D, LINC00934,
CARD9, LDLR, SAMD4A, YDJC, LY6G6E, PTTG1IP, NACC2, QSOX2, ARNT2, LOC100288974, BTN2A1, BMAL1, HSPA1B, LY6G6C, CTNNA2, SNORD48, PLCG2, CFB, MPIG6B, PITX1, DOCK4, HRC, TRPM4, PPFIA3, HSPA1A,
HSPA1L, LSM2, CLSTN2, CPNE5, EFR3B, CYP27B1, HECW1, WSCD1, TRAPPC9, TRPM8, SLC8A1, MIR185, ANO2, CROCC, PPP1R26, SLC6A12, ZNF366, CMTM7, LYN, SLC7A2, MYH9, FAM174B, ZBTB20, COMT, RGS10,
DOCK8, ANGPT2, KIAA1217, CLCNKB, GARIN1B, ALPK2, KCNQ3, MAPK4, RNASE13, GNB1L, RTL10, ABLIM2, CDKAL1, PRSS55, NFASC, SPTBN5, NPAS3, GATA3, FBXO40, REXO1, MIR1909, TBC1D1, LOC100288123, PPFIA4, EPHB1,
SH3BP4, TIAM1, LAMA1, SLCO2A1, NIBAN1, IKZF1, ABCG8, XYLT1, C1QB, ZNF618, VGLL4, ERC2, DCTD, GRIK1-AS2, PDZD2, UNC5B, SEMA5B, UNC5C, ABCC10, DGCR5, EML6, TNFRSF11A, DOCK11, CCHCR1, SNORA38,
OSBPL10, EGF, CDYL2, CYP2B6, ALK, BAG6, ONECUT2, CCDC116, EIF2D, LINC03042, FGD2, RHBDL3, SLA, TG, CAPZB, CHST11, PEBP4, PADI1, SLC22A23, SNAPC4, CFAP95, RFLNA, ADAMTS8, LAMB3, PDIA2,
ARHGDIG, PRKCZ, GRB10, PLEKHA6, SDC1, RORA, NCOR2, ABCG1, BIN3, CTNND2, MIR675, H19, MRPL23-AS1, LOC728613, IGF1R, PIERCE1, MRPS2, RBM19, MAGI2, MSRA, FHIT, SGMS1, FSTL4, LINC00896, LOC284865,
ZDHHC8, LOC388849, TRMT2A, RANBP1, MIR3618, DDX12P, SCARA5, ENPP6, SNTG2, PRKAG2, FAM107B, SCN5A, C20orf202, MIR1306, COL28A1, NTM, RSPO4, CALHM1, CALHM2, PDCD11, CLTCL1, LDLRAD4, ATP8B3, ASIC2, LYRM4,
NINJ2, ZNF664-RFLNA, NSDHL, LRRFIP1, ADAD2, GRIK1, CRYL1, FARS2, PRRC2A, EXT1, NLRP11, COL18A1, PPIL2, COL22A1, PAK5, HDAC4, LDB2, RGS11, FAM234A, SCARB1, CTDP1, COL23A1, GRK5, ERCC2, SCML4,
RSU1, FRMD4A, MACROD2, LOC646762, RIN3, MCPH1, PRKG1, UBASH3B, SV2C, DGCR8, KIRREL3, SLIT3, ATP12A, TTC7A, KANK4, ARSF, NETO1, CARD11, XKR6, ATP11C, ADCK1, SH3PXD2A, LAPTM5, MCC, ABCC13,
GNA14, LINC00701, BDKRB1, PNMA5, LDB3, ARVCF, MTARC2, CNTNAP2, L3MBTL4, PLXDC2, PLCB1, DHX38, SORCS1, SYNDIG1, LAMP1, CUL4A, PROZ, ADPRHL1, C2CD2, RGS6, OXR1, KLHL29, CLCNKA, HSPB7, PIK3R1,
SLC7A1, CSGALNACT1, AGBL4, GABBR2, JARID2, ENTREP2, FHOD3, PRDM16, SRGAP3, AXIN1, KIF26B, KALRN, TANGO2, CYP2E1, SWINGN, GAS6-DT, LINC00552, LOC100506388, CDC16, UPF3A, PTPRN2, ABCC4, CLYBL, DCUN1D2, GALNT15,
SLC14A2, SPOCK1, GRTP1, PCID2, AJAP1, GALNT18, GRK1, ATP4B, LINC00112, CTBP2, TLR8, PRDM15, TLR8-AS1, VIPR1, ADARB2, SHB, TAFA5, CAMTA1, LOC653486, GAS6-AS1, GAS6, RASA3, ADAMTS17, OPCML, SCUBE1,
SORCS2, IQSEC3, DGCR6, FRMPD4, MAMLD1, CLCN4, STK32B, CNTN4, COL15A1, CHAMP1, TMEM255B, NAV2, PSD3, RP1L1, DLGAP1, DPP6, MIR134, MIR487A, MIR154, MIR410, MIR668, MIR323B, MIR485, MIR377, MIR656,
MIR409, MIR655, MIR369, MIR496, MIR382, MIR541, MIR412, SLC9D1, POLE, SOX5, IQSEC1, MIR3976HG, GRID1, CCDC167, CMTR1, RNF8, PIM1, SLC25A21, ITPRIP, HK3, MYO5B, GPC6, GRIK4, FAM149A, CTIF,
CTNNA3, MEG9, TBC1D22B, TMEM217, MDGA1, CCDC88C, UNC5A, CACNA1B, ASB13, CDH13, EIPR1, TOP3B, PPM1F, FAM167A, MIR4462, SAXO1, ARHGAP6, MAGI1, SYTL5, CACNA2D3, PIR, ATP6V0E2, CHN2, SLC8A1-AS1, MGST2,
ZNF862, ADGRD1, PIR-FIGF, ATP6V0E2-AS1, LINC00339, CDC42, ABR, MBP, DNPH1, CRIP3, SLC22A7, TTBK1, ZNF318, CELA3B, PPIL1, MYOM2, IPO8, LINC00941, SPPL2C, SH3GL2, SRF, PTK7, CUL9, IRF8, C6orf89,
GNMT, CNPY3, MEA1, PTCRA, KLHDC3, CUL7, PPP2R5D, PEX6, RRP36, MRPL2, KLC4, CAPRIN2, MAPT-AS1, RPH3AL, DDX11, RBFOX1, CMIP, CLPSL2, DEF6, ZNF76, RPL10A, FANCE, PTPRD, VEGFA, MAD2L1BP,
GTPBP2, MRPS18A, RSPH9, ATG7, LINC00689, KIFC1, ZBTB9, LHFPL5, SRPK1, MIR5690, ARMC12, PFDN6, ZBTB22, DAXX, RGL2, TAPBP, MIR1275, HMGA1, SMIM29, RPS10, NUDT3, RPS10-NUDT3, TEAD3, SCUBE3, TJAP1,
DLK2, LRRC73, POLR1C, XPO5, YIPF3, SPDEF, POLH, PACSIN1, LINC01016, LEMD2, MLN, WDR46, RPS18, B3GALT4, SLITRK1, MAMDC2, UQCC2, MIR5004, PHF1, CUTA, BAK1, LINC00336, GGNBP1, CLPS, SNRPC,
MIR3147, TCP11, CLPSL1, TULP1, PPARD, MAPK13, RIMBP2, BRPF3, RXRB, COL11A2, HLA-DPA1, HCG25, SLC39A7, MIR219A1, HSD17B8, VPS52, RING1, ILRUN, ITPR3, DDX11-AS1, SYNGAP1, TSPAN11, TAF11, BLTP3A, SLC26A8,
MAPK14, HLA-DMB, LINC01547, KRTAP12-1, KRTAP12-2, HLA-DOA, KRTAP10-8, KRTAP10-11, KRTAP12-3, KRTAP10-9, KRTAP12-4, BRD2, KRTAP10-10, ETV7, BNIP5, HLA-DQA2, HLA-DMA, CDKN1A, RAB44, SRSF3, HSPG2, PCDHA11, PICSAR, LINC00163, PXT1,
GRM4, PTPRT, GLIS3, ANKS1A, STK38, PSMB8, PSMB8-AS1, TAP2, MIR3925, ST6GAL1, SLX9, SSR4P1, COL18A1-AS2, HLA-DPB1, TFDP1, POFUT2, LOC642852, KRTAP10-12, PNPLA1

Gene set: COLO201
A immortal human B cell line cell that has the characteristics: Human B lymphocytes transformed by Epstein-Barr Virus. This B cell lines derived from Mongoloid Minority Groups in South America. (Cell Line Ontology, CLO_0051130)
